ZNF221 (zinc finger protein 221)
Homo sapiens, ChEA3 tissue library, liver

Content: genes co-expressed with the factor in samples of this tissue

Co-expressed genes (300):
ZNF45, ZNF35, ZFP69, ARPC4-TTLL3, CCDC138, INMT-MINDY4, C9orf43, ZFP91-CNTF, ZNF852, AC008074.1, VPS50, COP1, AC002985.3, EIF1P7, ZNF619, ASIP, TBX20, NEMP2, DHX40P1, RP11-762I7.5, FANCM, CTC-260E6.2, CHURC1-FNTB, ZNF2, MICAL2,
CATSPER3, ZNF227, AF254982.2, RP11-12D5.6, RP13-483F6.2, H2ACP1, RP11-366N18.5, CTD-2369P2.10, RP11-286B5.1, OR10R3P, RP11-683L23.6, ZNF572, RP11-321E2.11, KIAA0586, RP4-800O15.3, AP001506.1, RP11-427G18.1, PMF1-BGLAP, RP11-417D4.1, RP11-14J7.1, RP13-359K18.1, AC009491.2, AC004866.3, CH17-132F21.4, RP11-380N8.6,
INTS8, RP11-75A5.1, RP11-363E6.1, RP11-983G14.2, SSX19P, WBP1LP11, ABC9-43961700F1.1, AC004866.1, AC005042.1, AC006133.3, AC006499.9, AC007322.5, AC008622.1, AC008641.1, AC009121.1, LINC03052, AC010086.5, AC010154.2, AC010518.3, AC011380.1, AC012363.1, AC015818.6, AC016734.1, AC018902.1, AC022210.1,
AC023274.4, AC026449.1, AC027124.3, AC055866.1, AC063956.1, AC063956.2, AC069157.1, AC069499.1, AC073130.2, AC091304.1, AC098784.1, AC104581.1, AC105009.1, AC107399.1, AC126407.1, AC137675.1, AF196972.10, AL049872.1, AL135842.1, AL138751.1, AL158839.1, AL162426.1, AL356135.1, AP001888.1, BPY2DP,
CDY11P, CDY12P, CDY13P, CDY14P, CDY17P, CDY23P, CDY2B, CDY3P, CDY5P, CDY8P, CDY9P, CH17-184J24.2, CH17-184J24.3, CH17-184J24.4, CH17-184J24.5, CH17-220P3.1, CH17-220P3.2, CH17-220P3.3, CH17-223I5.10, CH17-223I5.7, CHEK2P4, COTL1P2, CR759815.1, CR847794.1, CT476828.15,
CT476828.7, CT476828.8, CTD-2031P19.4, CTD-2526L21.2, CTD-3093M3.1, CTD-3216D2.4, DASS-23B5.2, DASS-397D15.5, DEFB108A, DEFB114, DLGAP5P1, DNAJC19P2, DNAJC19P3, DUX4L1, DUX4L2, DUX4L21, DUX4L3, DUX4L5, DUX4L6, FABP5P13, FAM90A22, FCF1P9, GU182339.6, GU182343.5, GU182353.5,
GU182354.3, GU182354.5, GU182355.5, GU182358.3, HCG19P, HLA-N, HSFY6P, HSFY7P, HSFY8P, IGHD1-1, IGHD1-14, IGHD1-20, IGHD1-26, IGHD1-7, IGHD1OR15-1A, IGHD1OR15-1B, IGHD2-21, IGHD2OR15-2A, IGHD2OR15-2B, IGHD3OR15-3A, IGHD3OR15-3B, IGHD4-11, IGHD4-17, IGHD4-23, IGHD4-4,
IGHD4OR15-4A, IGHD4OR15-4B, IGHD5-12, IGHD5-18, IGHD5-24, IGHD5-5, IGHD5OR15-5A, IGHD5OR15-5B, IGHD6-13, IGHD6-19, IGHD6-25, IGHD6-6, IGHD7-27, IGHV1OR16-2, IGHVII-15-1, IGHVII-62-1, IGHVII-65-1, IGHVIII-22-2, IGHVIII-5-1, IGHVIII-67-2, IGKV2D-19, IGKV2D-36, IGKV3D-34, IGLV3-31, IGLVI-42,
IGLVVII-41-1, KB-1582A10.2, KRT18P53, KRTAP9-10P, KSR1P1, LL22NC03-23C6.15, MICG, MRPS16P3, MTCO1P56, MTCO2P3, MTND1P1, MTND2P3, MTND3P3, MTND4LP19, MTND6P1, NDUFA5P7, NEK4P1, NMTRS-TGA3-1, OR11H2, OR1M4P, OR2N1P, OR2U2P, OR4A42P, OR4K13, OR51C4P,
OR8I1P, PNPLA4P1, PRAMEF29P, RAB9AP5, RBBP4P6, RBMY2KP, REXO1L10P, REXO1L6P, REXO1L9P, RP1-169P22.2, RP1-37N7.7, RP1-66C13.2, RP11-100N3.2, RP11-105L10.1, RP11-109F19.1, RP11-121C1.1, RP11-1236K1.11, RP11-1437A8.2, RP11-144A16.5, RP11-145M9.2, RP11-157B13.1, RP11-157B13.10, RP11-157B13.14, RP11-157F24.1, RP11-163O19.11,
RP11-183E24.1, RP11-185J20.2, RP11-1O2.2, RP11-21I4.4, RP11-23E10.5, RP11-241N4.2, RP11-248E9.4, RP11-289I10.3, RP11-296L20.1, RP11-31A23.1, RP11-324E6.8, RP11-32B5.4, RP11-332E19.1, RP11-344N17.13, RP11-344N17.2, RP11-359P14.3, RP11-373F14.1, RP11-37O16.8, RP11-390C19.1, RP11-395E19.5, RP11-404J24.1, RP11-421H10.2, RP11-432M8.4, RP11-435I10.6, RP11-441G8.1,
RP11-450H5.3, RP11-463J7.1, RP11-467N20.6, RP11-467N20.8, RP11-475F14.1, RP11-483E23.12, RP11-485B17.9, RP11-500K19.2, RP11-529A4.10, RP11-529J17.5, RP11-52B19.8, RP11-534P19.1, RP11-536C10.22, RP11-536P16.11, RP11-536P16.3, RP11-539D10.1, RP11-552E4.4, RP11-552J9.13, RP11-567B20.1, RP11-586K12.5, RP11-586K12.7, RP11-627K11.5, RP11-716D19.1, RP11-726G23.6, RP11-726G23.8
